microRNA set: ATP6V0A1
Species: Homo sapiens
Database: miEAA, miRTarBase mature

microRNAs (3):
- hsa-let-7b-5p
- hsa-miR-1-3p
- hsa-miR-335-5p
